microRNA set: PALB2
Species: Homo sapiens
Database: miEAA, miRTarBase mature

microRNAs (1):
hsa-miR-221-3p
